endoplasmic reticulum exit site
Mus musculus, Gene Ontology annotations

An endoplasmic reticulum part at which COPII-coated vesicles are produced.

Identifier: GO:0070971
Synonyms: ER exit site; transitional ER
Parent terms: is a cellular anatomical structure; part of endoplasmic reticulum
Aspect: cellular component
Evidence codes: IBA biological aspect of ancestor; IDA direct assay; IEA electronic annotation; ISO sequence orthology; ISS sequence or structural similarity

Genes annotated directly (18):
- Apob (apolipoprotein B): located in, IEA; ISO
- Lrrk2 (leucine-rich repeat kinase 2): located in, IDA PMID:25201882; IEA; ISO
- Mia2 (MIA SH3 domain ER export factor 2): is active in, IBA | located in, ISO; ISS
- Mia3 (MIA SH3 domain ER export factor 3): is active in, IBA | located in, ISS; ISO
- Mppe1 (metallophosphoesterase 1): located in, ISS
- Pdcd6 (programmed cell death 6): located in, ISS; IEA; ISO
- Plpp3 (phospholipid phosphatase 3): located in, ISS; IEA; ISO
- Preb (prolactin regulatory element binding): is active in, ISS; IEA; ISO
- Sar1a (secretion associated Ras related GTPase 1A): is active in, ISS; IBA; ISO
- Sar1b (secretion associated Ras related GTPase 1B): is active in, ISS; IBA; IEA; ISO
- Sec16a (SEC16 homolog A, endoplasmic reticulum export factor): is active in, IBA | located in, IDA PMID:25201882; IEA; ISO
- Sec16b (SEC16 homolog B, endoplasmic reticulum export factor): is active in, IBA | located in, ISS; IEA; ISO
- Sec23a (SEC23 homolog A, COPII coat complex component): is active in, IBA | located in, ISS; IEA; ISO
- Sec23ip (Sec23 interacting protein): located in, IDA (part of spermatocyte) PMID:21640725
- Sec31a (SEC31 homolog A, COPII coat complex component): is active in, IBA | located in, IDA (part of spermatocyte) PMID:21640725; IDA PMID:25201882; IEA; ISO
- Surf4 (surfeit gene 4): is active in, IEA; ISO
- Tmed5 (transmembrane p24 trafficking protein 5): located in, ISS; IEA; ISO
- Yipf5 (Yip1 domain family, member 5): located in, IDA PMID:11489904

Genes annotated directly: located in, ISO (13):
H2-Q2, Tfg, H2-Q10, H2-L, H2-Q6, H2-D1, H2-Q4, H2-Q1, H2-T23, H2-K1, H2-Q8, Pdcd6ip, H2-Q7

Genes annotated directly: is active in, IBA (4):
Sec23b Sec24a Sec24c Sec31b
